# acetylcholine secretion

Organism: Mus musculus
Source: Gene Ontology annotations
Aspect: biological process
Evidence codes: IEA electronic annotation; ISO sequence orthology; ISS sequence or structural similarity

The regulated release of acetylcholine by a cell.

Genes annotated directly (1):
- Slc44a4 (solute carrier family 44, member 4): involved in, ISS; IEA; ISO

Identifier: GO:0061526
Parent terms: is a acetylcholine transport; is a signal release
